Organism: Mus musculus
Source: miEAA, miRPathDB WikiPathways mature

microRNAs (3):
- mmu-miR-3099-3p
- mmu-miR-340-3p
- mmu-miR-681

microRNA set: Proteasome Degradation
